Organism: Homo sapiens
Source: Harmonizome dataset CTD Gene-Chemical Interactions
Set type: chemical
Association: gene-chemical associations by manual literature curation
Measurement: association by literature curation

Genes (189):
NFKB1, INS, CASP1, CXCL10, TIMP2, LIF, CCR5, RAMP1, GLB1, HAVCR1, FGF1, SNCA, MAPK3, CTSD, HPRT1, RAMP3, BIRC3, RPS6KB1, ADRB2, HSPA8, NDRG1, IL12B, ACBD3, CCL5, SOD2,
ALDH2, CASP8, GJA1, SCGB1A1, GCLC, LTF, TXNDC5, ABCC1, CSF1R, CASP3, PIK3CA, CAV1, THBD, MBP, AIFM1, AKT1, AQP2, RDX, TLR4, STAT5B, PPARA, STAT5A, IL1A, REN, PNOC,
S100B, EDNRB, UCN, CD14, MT3, BCAR1, BCL2, SOD1, CRK, CCN2, PRKCD, VEGFA, NGF, APP, DDC, GPX1, JUN, KDM3A, MT1A, B2M, CYCS, MMP2, RASD1, HMOX1, NOS1,
RAP1A, IL1B, TNF, KLK1, PLAT, CXCL8, STAT1, CALCRL, ITGB3, MPO, AVP, SLC7A7, XIAP, CD86, EPAS1, SMAD3, PRKAA1, FAS, IL4, CSF1, SRC, HLA-DRB1, CASP9, SLC4A2, TJP1,
GPC1, BNIP3, HSPA5, ITGB2, BIRC5, NR3C1, CYP2E1, MGST1, CSF2, FOSB, TK1, CACNA1A, DIABLO, GUCY1B1, MSN, CAT, RELA, SLC5A2, AGT, BIRC2, CASP7, CTF1, EZR, RHOA, ANXA5,
BCL2L1, PTGS2, ATP1A1, POMC, ASS1, SMAD4, PRKCA, IL10, CHRM1, IL5, GSR, SLC11A2, JAK2, ALOX5, BAX, IFNG, MT-CO1, MTOR, PARP1, CPS1, HIF1A, CACNA1B, BDNF, GCLM, GFAP,
PPARG, GAPDH, NOS3, NOS2, EIF2AK1, GUCY1A1, TALDO1, RCN1, IL6, ESR1, CNR1, CRH, MAPK1, IDO1, EDN1, RAMP2, TP53, CASP10, KNG1, XDH, RAP2A, NOX5, DFFB, CALM1, F2,
EPO, BID, CFTR, RAF1, LEP, OCLN, PDE5A, SIRT1, TGFB1, AGTR2, PLA2G4A, EHMT2, JUNB, CD28

Gene set: Nitric Oxide
A nitrogen oxide which is a free radical, each molecule of which consists of one nitrogen and one oxygen atom. (Chemical Entities of Biological Interest Ontology, CHEBI_16480)
Link: http://ctdbase.org/detail.go?type=chem&acc=D009569
